Organism: Aspergillus nidulans FGSC A4
Source: Gene Ontology annotations
Aspect: biological process
Evidence codes: IBA biological aspect of ancestor; IEA electronic annotation; IMP mutant phenotype

Genes annotated directly (1):
- ANIA_01519 (protein rsdA): involved in, IBA | acts upstream of or within, IMP PMID:15545645

Genes annotated directly: involved in, IEA (4):
- ANIA_00157 (uncharacterized protein)
- ANIA_00242 (putative transcription factor (Snd1/p100))
- dcl2
- ded1

Further genes annotated to more specific terms (6):
- ANIA_01635 (putative mRNA splicing protein (Prp39))
- ANIA_02717 (protein rrpC)
- ANIA_03657 (exosome catalytic subunit DIS3)
- ANIA_04790 (protein rrpB)
- ANIA_05456 (uncharacterized protein)
- ANIA_07246 (uncharacterized protein)

GO term: regulatory ncRNA-mediated gene silencing
A process in which an regulatory non-coding RNA molecule reduces expression of target genes. This can occur pre-transcriptionally by assembly of heterochromatin and prevention of transcription or co- or post-transcriptionally by targeting RNAs for degradation or by interfering with splicing or translation. This process starts once the inhibitory RNA molecule has been transcribed, and includes processing of the RNA such as cleavage, modifications, transport from the nucleus to the cytoplasm, loading onto the RISC complex, and the effect on transcription or translation.
Identifier: GO:0031047
Synonyms: RNA-dependent gene silencing
Parent terms: is a negative regulation of gene expression
Child terms with annotated genes: regulatory ncRNA-mediated heterochromatin formation (3); regulatory ncRNA processing (3)
